Set: multivesicular body
Species: Homo sapiens
Database: Harmonizome dataset GO Cellular Component Annotations 2023
Description: A type of late endosome in which regions of the limiting endosomal membrane invaginate to form internal vesicles; membrane proteins that enter the internal vesicles are sequestered from the cytoplasm. (Gene Ontology, GO_0005771)
Link: http://amigo.geneontology.org/amigo/term/GO:0005771
Set type: cellular component
Association: gene-cellular component associations from curated gene annotations
Measurement: association by literature curation

Genes (51):
- SFTPB (surfactant protein B)
- CHMP4BP1 (charged multivesicular body protein 4B pseudogene 1)
- CTSL (cathepsin L)
- SFTPA2 (surfactant protein A2)
- ZP2 (zona pellucida glycoprotein 2)
- SFTPA1 (surfactant protein A1)
- CST7 (cystatin F)
- CD63 (CD63 molecule)
- BST2 (bone marrow stromal cell antigen 2)
- CHMP1A (charged multivesicular body protein 1A)
- TPT1 (tumor protein, translationally-controlled 1)
- CRHBP (corticotropin releasing hormone binding protein)
- NAPSA (napsin A aspartic peptidase)
- CTSH (cathepsin H)
- LRAT (lecithin retinol acyltransferase)
- ECPAS (Ecm29 proteasome adaptor and scaffold)
- CHMP4C (charged multivesicular body protein 4C)
- PGA3 (pepsinogen A3)
- CHMP5 (charged multivesicular body protein 5)
- PGA5 (pepsinogen A5)
- LRRK2 (leucine rich repeat kinase 2)
- CHMP2A (charged multivesicular body protein 2A)
- PMEL (premelanosome protein)
- SFTPC (surfactant protein C)
- RAB27A (RAB27A, member RAS oncogene family)
- CHMP6 (charged multivesicular body protein 6)
- RAB27B (RAB27B, member RAS oncogene family)
- MBL2 (mannose binding lectin 2)
- SLC9A8 (solute carrier family 9 member A8)
- BACE1 (beta-secretase 1)
- SFTPD (surfactant protein D)
- CHMP7 (charged multivesicular body protein 7)
- PGA4 (pepsinogen A4)
- LAPTM4B (lysosomal protein transmembrane 4 beta)
- COLEC10 (collectin subfamily member 10)
- STEAP3 (STEAP3 metalloreductase)
- NSG2 (neuronal vesicle trafficking associated 2)
- CHMP3 (charged multivesicular body protein 3)
- VTA1 (vesicle trafficking 1)
- HDAC6 (histone deacetylase 6)
- SORL1 (sortilin related receptor 1)
- ATP13A2 (ATPase cation transporting 13A2)
- TSG101 (tumor susceptibility 101)
- RAB11A (RAB11A, member RAS oncogene family)
- CHMP4A (charged multivesicular body protein 4A)
- CHMP1B (charged multivesicular body protein 1B)
- CD79A (CD79a molecule)
- APOE (apolipoprotein E)
- TMEM9 (transmembrane protein 9)
- ABCB6 (ATP binding cassette subfamily B member 6 (LAN blood group))
- CHMP2B (charged multivesicular body protein 2B)
